Transcription factor: ZBTB22 (zinc finger and BTB domain containing 22)
Species: Homo sapiens
Database: ChEA3 tissue library, all tissues
Content: genes co-expressed with the factor in samples of this tissue

Co-expressed genes (300):
ANAPC2, OGFR, CIC, APH1A, GNB2, ZNF865, AKT1, TAOK2, FBRS, SBF1, BAG6, TMEM259, TFE3, GAA, PLEKHM2, GNAI2, PNPLA6, MINK1, WDTC1, PPP1R12C, SCAF1, RAB35, BTBD2, ERF, MAPKAPK2,
ATXN7L3, SBNO2, INPPL1, GRINA, SH3GLB2, WDR81, USF2, CTDSP1, LRP10, PPP1R9B, SDF4, EML3, MOGS, RING1, PBX2, NUCB1, SEPTIN9, PLXNB2, UPF1, CENPB, RXRA, RGL2, MXD4, REXO1, ZSWIM8,
PACS1, PKN1, PTPN23, GAK, RALGDS, ISY1-RAB43, RAB5C, CHPF2, NELFB, INTS1, ZNF316, TMEM250, CLCN7, MGAT1, CAPNS1, PTPA, DNM2, ARAP1, PPP6R1, GRK2, PRKCSH, NCOR2, ARFGAP1, SUN2, RXRB,
DCAF15, MYO9B, TBC1D9B, TMEM127, TYK2, ARHGEF2, ARHGEF18, DNASE1L1, PRRC2A, UNC93B1, ZC3H7B, KLF16, CSNK1G2, RUSF1, FAM53B, XAB2, STRN4, TNK2, SNRNP70, HDAC10, CHMP4B, LMF2, MAP3K11, TNRC18, PCNX3,
HDAC7, TGFB1, STK40, STAT6, MIB2, GRK6, RAPGEF1, EHBP1L1, TRAPPC14, SLC38A10, TLE5, MED25, ZMIZ2, AMDHD2, SH3BP5L, RPS6KA4, KHNYN, FLII, CSK, PPP1R18, PHRF1, SMG5, TMEM63B, NUMA1, USP19,
RNH1, GSK3A, MAN2B1, PRR12, ATN1, SZRD1, RAB1B, MAN2C1, DGKQ, ABCD1, MARK2, DPP7, SLC4A2, MLLT6, ABHD17A, LASP1, DNAJC5, CORO1B, CRTC2, IDUA, MAPK8IP3, KDM5C, PARP10, FBXL19, KMT2B,
SGSM2, NPEPL1, ZNF710, BCL9L, DHX34, ZNF777, RARA, CANT1, PIEZO1, AKT1S1, TAF1C, NOP53, CMTR1, PPP6R2, CLPTM1, DENND4B, LENG8, MAFK, CCDC71, FURIN, ARL8A, U2AF2, DGCR2, PKD1P1, VASP,
ANXA11, LTBP3, CLASRP, PRKCD, ULK1, KLF13, CTDNEP1, NACC1, ARHGEF11, TCIRG1, REPIN1, GIPC1, GNB1, VPS37C, PRKACA, SYMPK, CHD3, LRCH4, SIN3B, AP5Z1, DGKZ, TPCN1, INO80E, ATG2A, ELF4,
MLLT1, AP3D1, GRAMD1A, AGPAT3, TRIM8, PIP5K1C, SKIC2, RP11-958N24.1, LAMP1, SART1, ADAM15, NEURL4, CNOT3, CAPN1, GBF1, VPS51, SLC39A7, TMEM129, CAMTA2, GRN, AXIN1, ZYX, SLC2A4RG, MGRN1, TNIP1,
CPSF1, CUEDC1, CEP170B, FAAP100, ZDHHC5, SCRIB, ERGIC1, ARRDC1, NBEAL2, TICAM1, NDST1, SENP3, STK11, MGAT4B, TNFRSF14, RIN3, ZER1, SH3BP1, SKI, ABCA7, CCAR2, BAX, HNRNPUL1, TLN1, MYH9,
IL4R, ATXN2L, SIRPA, TSC22D4, NADK, TRAPPC10, ACAP3, INF2, PITPNM1, LZTS2, BCL3, CAPN15, PACSIN2, ZNF787, LDB1, UBTF, ENGASE, PXN, FBXW5, AP1B1, FLOT1, DNAJB2, KDM4B, PGAP6, STX5,
WASH2P, AP5B1, TBC1D10B, ATP13A1, NDOR1, NAGLU, CTDSP2, ACIN1, STX10, EFHD2, WDR6, SF1, GAS2L1, NOP9, RAB43, GANAB, LEMD2, FHIP2B, KDM2A, SCYL1, TESK1, ZDHHC7, TRABD, MAP2K2, CD81
